spermatogenic failure 89
Homo sapiens, Rat Genome Database disease ontology annotations

A spermatogenic failure characterized by severely reduced progressive motility of sperm that has material basis in homozygous or compound heterozygous mutation in the AK9 gene on chromosome 6q21.

Identifier: DOID:0070588
Synonyms: SPGF89
Parent terms: is a autosomal recessive disease; is a spermatogenic failure
Evidence codes: IAGP association of genotype and phenotype

Genes annotated directly (1):
- AK9 (adenylate kinase 9): IAGP from ClinVar; IAGP from OMIM; IAGP from ClinVar PMID:25741868
